Organism: Caenorhabditis elegans
Source: WormEnrichr library Phenotype GeneRIF Predicted zscore
Set type: genes predicted for the term from their co-expression with genes already linked to it

Genes (35):
- ani-1 (Anillin-like protein 1)
- brc-1 (Breast cancer type 1 susceptibility protein homolog;RING-type E3 ubiquitin transferase BRCA1)
- C05D9.7 (uncharacterized protein)
- cbpl-1 (Cortactin-binding protein-2 N-terminal domain-containing protein)
- ced-9 (Apoptosis regulator ced-9)
- cyk-4 (Rac GTPase-activating protein 1)
- dna-2 (DNA replication ATP-dependent helicase/nuclease DNA2)
- exc-9 (Cysteine-rich protein 1)
- hcp-1 (HoloCentric chromosome binding Protein)
- hcp-4 (HoloCentric chromosome binding Protein)
- hcp-6 (Condensin-2 complex subunit hcp-6)
- icp-1 (Inner centromere protein ARK-binding domain-containing protein)
- ing-3 (Inhibitor of growth protein)
- klp-19 (Kinesin-like protein klp-19)
- kvs-2 (BTB domain-containing protein)
- M01E11.1 (Protein-S-isoprenylcysteine O-methyltransferase)
- mcp-1 (GDP-D-glucose phosphorylase 1)
- nmat-2 (Nicotinamide/nicotinic acid mononucleotide adenylyltransferase 2)
- orc-4 (ORC (Origin Recognition Complex) subunit)
- par-2 (RING-type domain-containing protein)
- pbrm-1 (Bromo domain-containing protein;HMG box domain-containing protein)
- phf-10 (PHD finger protein 10;PHD-type domain-containing protein)
- pig-1 (Maternal embryonic leucine zipper kinase)
- scc-1 (Sister chromatid cohesion protein 1)
- scc-3 (Cohesin subunit scc-3)
- spd-1 (Protein regulator of cytokinesis 1)
- spdl-1 (Spindly-like protein spdl-1)
- swsn-7 (ARID domain-containing protein;SWI/SNF chromatin remodeling complex subunit swsn-7)
- unc-119 (Protein unc-119)
- unc-59 (Septin)
- unc-71 (Disintegrin and metalloproteinase domain-containing protein unc-71)
- Y47D3A.20 (uncharacterized protein)
- Y53F4B.9 (AAA+ ATPase domain-containing protein)
- Y53G8AL.1 (FHA domain-containing protein)
- Y6B3B.7 (Activin_recp domain-containing protein)

Gene set: germ cell physiology variant
